Organism: Homo sapiens
Source: Enrichr library Rummagene kinases
Set type: gene sets mined from supplementary tables of open-access papers
Resource: https://rummagene.com/

Genes (74):
- PTPRJ (protein tyrosine phosphatase receptor type J)
- NAA15 (N-alpha-acetyltransferase 15, NatA auxiliary subunit)
- EFNA1 (ephrin A1)
- IL1B (interleukin 1 beta)
- SP140 (SP140 nuclear body protein)
- CYP3A5 (cytochrome P450 family 3 subfamily A member 5)
- PPARGC1B (PPARG coactivator 1 beta)
- NKX6-2 (NK6 homeobox 2)
- LRRC2 (leucine rich repeat containing 2)
- SPRY2 (sprouty RTK signaling antagonist 2)
- ITPKA (inositol-trisphosphate 3-kinase A)
- SPRED2 (sprouty related EVH1 domain containing 2)
- PWWP3B (PWWP domain containing 3B)
- DUSP5 (dual specificity phosphatase 5)
- FGF5 (fibroblast growth factor 5)
- HOXB8 (homeobox B8)
- ATOH8 (atonal bHLH transcription factor 8)
- ARHGAP22 (Rho GTPase activating protein 22)
- NFIB (nuclear factor I B)
- PTPN9 (protein tyrosine phosphatase non-receptor type 9)
- CLDN23 (claudin 23)
- DOK5 (docking protein 5)
- ETV5 (ETS variant transcription factor 5)
- ELF3 (E74 like ETS transcription factor 3)
- TRAPPC2 (trafficking protein particle complex subunit 2)
- CYB5R4 (cytochrome b5 reductase 4)
- LDLR (low density lipoprotein receptor)
- TUBA1C (tubulin alpha 1c)
- SRSF12 (serine and arginine rich splicing factor 12)
- NFE2 (nuclear factor, erythroid 2)
- FABP5 (fatty acid binding protein 5)
- FAXDC2 (fatty acid hydroxylase domain containing 2)
- YPEL3 (yippee like 3)
- SPRY4 (sprouty RTK signaling antagonist 4)
- SPRY1 (sprouty RTK signaling antagonist 1)
- UPP1 (uridine phosphorylase 1)
- ANKRD35 (ankyrin repeat domain 35)
- TUBA1B (tubulin alpha 1b)
- UHRF1 (ubiquitin like with PHD and ring finger domains 1)
- ADAM19 (ADAM metallopeptidase domain 19)
- G0S2 (G0/G1 switch 2)
- AKAP12 (A-kinase anchoring protein 12)
- GJB2 (gap junction protein beta 2)
- CNIH3 (cornichon family AMPA receptor auxiliary protein 3)
- TFPI2 (tissue factor pathway inhibitor 2)
- HES1 (hes family bHLH transcription factor 1)
- PHLDA1 (pleckstrin homology like domain family A member 1)
- RDH5 (retinol dehydrogenase 5)
- THBD (thrombomodulin)
- CYP3A43 (cytochrome P450 family 3 subfamily A member 43)
- SAT1 (spermidine/spermine N1-acetyltransferase 1)
- ETV1 (ETS variant transcription factor 1)
- HSD11B2 (hydroxysteroid 11-beta dehydrogenase 2)
- NGEF (neuronal guanine nucleotide exchange factor)
- SRSF1 (serine and arginine rich splicing factor 1)
- LCP1 (lymphocyte cytosolic protein 1)
- SP140L (SP140 like nuclear body protein)
- LRAT (lecithin retinol acyltransferase)
- PREX1 (phosphatidylinositol-3,4,5-trisphosphate dependent Rac exchange factor 1)
- GLS (glutaminase)
- NT5E (5'-nucleotidase ecto)
- ACOX2 (acyl-CoA oxidase 2)
- STUM (stum, mechanosensory transduction mediator homolog)
- PROK2 (prokineticin 2)
- SLC30A2 (solute carrier family 30 member 2)
- ELK3 (ETS transcription factor ELK3)
- MAP7D2 (MAP7 domain containing 2)
- ST3GAL4 (ST3 beta-galactoside alpha-2,3-sialyltransferase 4)
- BMP2 (bone morphogenetic protein 2)
- HMGA2 (high mobility group AT-hook 2)
- FABP5P3 (fatty acid binding protein 5 pseudogene 3)
- SLC16A6 (solute carrier family 16 member 6)
- STAMBPL1 (STAM binding protein like 1)
- CCNA1 (cyclin A1)

Gene list: PMC6220203-41598 2018 34835 MOESM2 ESM.xlsx-sheet1-Cellular Signaling And Gene Expression Profiles Evoked By A Bivalent Macrocyclic Peptide That Serves As An Artificial MET Receptor Agonist MET
Study: PMC6220203
